Disease: Charcot-Marie-Tooth disease type 2EE
Species: Xenopus tropicalis
Database: Alliance of Genome Resources disease annotations
Description: A Charcot-Marie-Tooth disease type 2 characterized by slowly progressive axonal neuropathy primarily affecting the lower limbs with onset in the first or second decades of life that has material basis in homozygous or compound heterozygous mutation in the MPV17 gene on chromosome 2p23.3.
Identifier: DOID:0111559
Synonyms: Charcot-Marie-Tooth disease, axonal, type 2EE; Charcot-Marie-Tooth neuropathy, type 2EE; CMT2EE
Parent terms: is a Charcot-Marie-Tooth disease type 2; is a autosomal recessive disease
Evidence codes: IEA electronic annotation

Associated genes (1):
- mpv17 (mitochondrial inner membrane protein MPV17): implicated via orthology, IEA based on MPV17 (Hsa), Mpv17 (Dme)
